Organism: Homo sapiens
Source: miEAA, NPInter precursor

microRNAs (1):
- hsa-mir-99b

microRNA set: CAMSAP3
